histone H3K56 deacetylase activity, NAD-dependent
Homo sapiens, Gene Ontology annotations

Catalysis of the reaction: histone H3 N6-acetyl-L-lysine (position 56) + NAD+ + H2O = histone H3 L-lysine (position 56) + 2''-O-acetyl-ADP-D-ribose + nicotinamide. This reaction transfers an acetyl group attached to a lysine residue in H3K56 to NAD, producing nicotinamide.

Identifier: GO:0140765
Synonyms: NAD-dependent histone deacetylase activity (H3-K56 specific); NAD-dependent histone H3-K56 deacetylase activity; NAD-dependent histone H3K56 deacetylase activity
Parent terms: is a histone deacetylase activity, NAD-dependent; is a histone H3K deacetylase activity
Aspect: molecular function
Evidence codes: IDA direct assay; IEA electronic annotation

Genes annotated directly (1):
- SIRT6 (sirtuin 6): enables, IDA PMID:23911928; IDA PMID:26456828; IDA PMID:26898756; IDA PMID:27912097; 2 more
